Organism: Homo sapiens
Source: DisGeNET, curated associations
Class: Mental or Behavioral Dysfunction

Associated genes (254):
- BDNF: score 0.60; PSYGENET; 5 papers
- CRH: score 0.60; PSYGENET; 5 papers
- CRHR1: score 0.60; PSYGENET; 5 papers
- DRD2: score 0.60; PSYGENET; 5 papers
- NR3C1: score 0.60; PSYGENET; 5 papers
- HTR2A: score 0.60; PSYGENET; 5 papers
- IL1B: score 0.60; PSYGENET; 5 papers
- IL6: score 0.60; PSYGENET; 5 papers
- NPY: score 0.60; PSYGENET; 5 papers
- NTRK2 (neurotrophic receptor tyrosine kinase 2): score 0.60; PSYGENET; 5 papers
- S100A10: score 0.60; PSYGENET; 1 papers
- S100B: score 0.60; PSYGENET; 5 papers
- SLC6A2: score 0.60; PSYGENET; 5 papers
- SLC6A4: score 0.60; PSYGENET; 5 papers
- TPH1 (tryptophan hydroxylase 1): score 0.60; PSYGENET; 5 papers
- GSK3B: score 0.58; PSYGENET; 3 papers
- NGF: score 0.58; PSYGENET; 1 papers
- CHRM2 (cholinergic receptor muscarinic 2): score 0.54; PSYGENET; 4 papers
- ADRA2A: score 0.53; PSYGENET; 4 papers
- DBH: score 0.53; PSYGENET; 5 papers
- DRD1: score 0.53; PSYGENET; 3 papers
- CRHBP: score 0.52; PSYGENET; 2 papers
- CRHR2: score 0.52; PSYGENET; 4 papers
- IL6R: score 0.51; PSYGENET; 1 papers
- PPP1R1B (protein phosphatase 1 regulatory inhibitor subunit 1B): score 0.51; PSYGENET; 1 papers
- PDE4D: score 0.50; PSYGENET; 2 papers
- TH: score 0.50; PSYGENET; 5 papers
- HDAC5: score 0.50; PSYGENET; 2 papers
- AR: score 0.40; PSYGENET; 5 papers
- CNR1: score 0.40; PSYGENET; 5 papers
- COMT: score 0.40; PSYGENET; 5 papers
- CREB1: score 0.40; PSYGENET; 5 papers
- CYP2D6: score 0.40; PSYGENET; 5 papers
- DRD4: score 0.40; PSYGENET; 5 papers
- ESR1 (estrogen receptor 1): score 0.40; PSYGENET; 5 papers
- FKBP5: score 0.40; PSYGENET; 5 papers
- GAD1: score 0.40; PSYGENET; 4 papers
- GRIN2B: score 0.40; PSYGENET; 5 papers
- HCRT (hypocretin neuropeptide precursor): score 0.40; PSYGENET; 5 papers
- HTR1A: score 0.40; PSYGENET; 5 papers
- HTR2C: score 0.40; PSYGENET; 5 papers
- IFNG: score 0.40; PSYGENET; 1 papers
- IGF1: score 0.40; PSYGENET; 5 papers
- IDO1: score 0.40; PSYGENET; 4 papers
- KCNK2: score 0.40; PSYGENET; 5 papers
- LEP: score 0.40; PSYGENET; 5 papers
- MAOA: score 0.40; PSYGENET; 5 papers
- NR3C2: score 0.40; PSYGENET; 5 papers
- MTHFR: score 0.40; PSYGENET; 5 papers
- OPRK1: score 0.40; PSYGENET; 5 papers
- OXTR: score 0.40; PSYGENET; 5 papers
- P2RX7: score 0.40; PSYGENET; 5 papers
- ABCB1: score 0.40; PSYGENET; 5 papers
- POMC: score 0.40; PSYGENET; 5 papers
- PTGS2: score 0.40; PSYGENET; 5 papers
- SLC6A3: score 0.40; PSYGENET; 5 papers
- TAC1: score 0.40; PSYGENET; 5 papers
- TNF: score 0.40; PSYGENET; 5 papers
- VEGFA: score 0.40; PSYGENET; 5 papers
- ARTN: score 0.40; PSYGENET; 5 papers
- DISC1: score 0.40; PSYGENET; 5 papers
- GAL: score 0.40; PSYGENET; 5 papers
- TPH2: score 0.40; PSYGENET; 5 papers
- IL1A: score 0.39; PSYGENET; 5 papers
- IL18: score 0.39; PSYGENET; 3 papers
- REN: score 0.39; PSYGENET; 5 papers
- CLOCK: score 0.39; PSYGENET; 5 papers
- GRIA1: score 0.38; PSYGENET; 5 papers
- CXCL8 (C-X-C motif chemokine ligand 8): score 0.38; PSYGENET; 5 papers
- CACNA1C: score 0.37; PSYGENET; 5 papers
- CYP2C19: score 0.37; PSYGENET; 4 papers
- DRD3: score 0.37; PSYGENET; 5 papers
- MT-CO2 (mitochondrially encoded cytochrome c oxidase II): score 0.37; PSYGENET; 5 papers
- PCLO: score 0.37; PSYGENET; 5 papers
- BICC1: score 0.37; PSYGENET; 2 papers
- BMAL1: score 0.36; PSYGENET; 3 papers
- GFAP: score 0.36; PSYGENET; 3 papers
- HP: score 0.36; PSYGENET; 3 papers
- HTR1B: score 0.36; PSYGENET; 5 papers
- PDE4A: score 0.36; PSYGENET; 5 papers
- SLC18A2: score 0.36; PSYGENET; 5 papers
- TNFRSF1A: score 0.36; PSYGENET; 5 papers
- AKT1: score 0.35; PSYGENET; 5 papers
- BRCA1 (BRCA1 DNA repair associated): score 0.35; PSYGENET; 5 papers
- CNR2: score 0.35; PSYGENET; 5 papers
- HTR3A: score 0.35; PSYGENET; 5 papers
- MAOB: score 0.35; PSYGENET; 3 papers
- NOS2: score 0.35; PSYGENET; 5 papers
- NOS3: score 0.35; PSYGENET; 4 papers
- PDE4B: score 0.35; PSYGENET; 5 papers
- MAPK3: score 0.35; PSYGENET; 5 papers
- PER2 (period circadian regulator 2): score 0.35; PSYGENET; 5 papers
- FTO: score 0.35; PSYGENET; 2 papers
- CHRNA4: score 0.34; PSYGENET; 3 papers
- GNB3: score 0.34; PSYGENET; 5 papers
- TNFRSF1B: score 0.34; PSYGENET; 4 papers
- TRH: score 0.34; PSYGENET; 5 papers
- VGF: score 0.34; PSYGENET; 4 papers
- HOMER1: score 0.34; PSYGENET; 3 papers
- CARTPT: score 0.34; PSYGENET; 4 papers
- AGT: score 0.33; PSYGENET; 5 papers
- APP: score 0.33; PSYGENET; 5 papers
- APRT (adenine phosphoribosyltransferase): score 0.33; PSYGENET; 5 papers
- DPYSL2: score 0.33; PSYGENET; 1 papers
- DUSP1: score 0.33; PSYGENET; 4 papers
- FGFR1: score 0.33; PSYGENET; 5 papers
- GABRB3: score 0.33; PSYGENET; 5 papers
- GAP43: score 0.33; PSYGENET; 1 papers
- GLO1: score 0.33; PSYGENET; 2 papers
- MCHR1: score 0.33; PSYGENET; 5 papers
- GRIN2A: score 0.33; PSYGENET; 4 papers
- GRM7: score 0.33; PSYGENET; 5 papers
- HDAC2: score 0.33; PSYGENET; 1 papers
- NRG1: score 0.33; PSYGENET; 2 papers
- HSD11B1: score 0.33; PSYGENET; 1 papers
- HTR4 (5-hydroxytryptamine receptor 4): score 0.33; PSYGENET; 4 papers
- HTR7: score 0.33; PSYGENET; 5 papers
- ATXN3: score 0.33; PSYGENET; 5 papers
- NCAM1: score 0.33; PSYGENET; 4 papers
- OPRM1: score 0.33; PSYGENET; 4 papers
- PDYN: score 0.33; PSYGENET; 5 papers
- RELN: score 0.33; PSYGENET; 4 papers
- PSEN1: score 0.33; PSYGENET; 5 papers
- RORA: score 0.33; PSYGENET; 2 papers
- SLC1A2: score 0.33; PSYGENET; 3 papers
- PER3: score 0.33; PSYGENET; 2 papers
- DTNBP1: score 0.33; PSYGENET; 4 papers
- ADCY5: score 0.32; PSYGENET; 2 papers
- ADCY7: score 0.32; PSYGENET; 1 papers
- CAMK2A: score 0.32; PSYGENET; 1 papers
- CDKN2A: score 0.32; PSYGENET; 3 papers
- CHAT: score 0.32; PSYGENET; 2 papers
- CNTF: score 0.32; PSYGENET; 4 papers
- CRY2: score 0.32; PSYGENET; 3 papers
- GH1: score 0.32; PSYGENET; 3 papers
- GPX1: score 0.32; PSYGENET; 1 papers
- GRIA3: score 0.32; PSYGENET; 2 papers
- GSTM1: score 0.32; PSYGENET; 4 papers
- GTS: score 0.32; PSYGENET; 1 papers
- HTT: score 0.32; PSYGENET; 4 papers
- STMN1: score 0.32; PSYGENET; 3 papers
- MTR: score 0.32; PSYGENET; 2 papers
- OXT: score 0.32; PSYGENET; 5 papers
- PDE1B (phosphodiesterase 1B): score 0.32; PSYGENET; 1 papers
- PMCH: score 0.32; PSYGENET; 1 papers
- RAC1: score 0.32; PSYGENET; 2 papers
- SLC18A1: score 0.32; PSYGENET; 1 papers
- SOD1: score 0.32; PSYGENET; 2 papers
- TACR1: score 0.32; PSYGENET; 5 papers
- TTR: score 0.32; PSYGENET; 5 papers
- UCN: score 0.32; PSYGENET; 2 papers
- WFS1: score 0.32; PSYGENET; 3 papers
- TIMELESS: score 0.32; PSYGENET; 2 papers
- NRXN1: score 0.32; PSYGENET; 1 papers
- HDAC9 (histone deacetylase 9): score 0.32; PSYGENET; 2 papers
- MED12: score 0.32; PSYGENET; 2 papers
- ANKK1: score 0.32; PSYGENET; 2 papers
- DAOA: score 0.32; PSYGENET; 2 papers
- NPS: score 0.32; PSYGENET; 1 papers
- ADCY8: score 0.31; PSYGENET; 1 papers
- ADCYAP1: score 0.31; PSYGENET; 4 papers
- ADRB1: score 0.31; PSYGENET; 2 papers
- AQP4: score 0.31; PSYGENET; 2 papers
- ASMT: score 0.31; PSYGENET; 2 papers
- ATF3: score 0.31; PSYGENET; 1 papers
- CALM2: score 0.31; PSYGENET; 5 papers
- CDH13: score 0.31; PSYGENET; 1 papers
- CMKLR1: score 0.31; PSYGENET; 1 papers
- CRY1 (cryptochrome circadian regulator 1): score 0.31; PSYGENET; 1 papers
- DLG4 (discs large MAGUK scaffold protein 4): score 0.31; PSYGENET; 1 papers
- DPP4: score 0.31; PSYGENET; 2 papers
- EGR3: score 0.31; PSYGENET; 1 papers
- ERBB3: score 0.31; PSYGENET; 1 papers
- FOLH1: score 0.31; PSYGENET; 1 papers
- GABRA6: score 0.31; PSYGENET; 1 papers
- GLUL: score 0.31; PSYGENET; 1 papers
- GRIK3: score 0.31; PSYGENET; 1 papers
- GYPE: score 0.31; PSYGENET; 2 papers
- HIF1A: score 0.31; PSYGENET; 1 papers
- KCNJ6: score 0.31; PSYGENET; 2 papers
- LDHA: score 0.31; PSYGENET; 1 papers
- LTA4H: score 0.31; PSYGENET; 1 papers
- M6PR: score 0.31; PSYGENET; 1 papers
- MC1R: score 0.31; PSYGENET; 1 papers
- MC4R: score 0.31; PSYGENET; 2 papers
- NGFR: score 0.31; PSYGENET; 1 papers
- NTS: score 0.31; PSYGENET; 1 papers
- OAS2: score 0.31; PSYGENET; 1 papers
- PFKFB3: score 0.31; PSYGENET; 1 papers
- PNOC: score 0.31; PSYGENET; 3 papers
- MAPK8: score 0.31; PSYGENET; 2 papers
- PYY (peptide YY): score 0.31; PSYGENET; 2 papers
- SOD2: score 0.31; PSYGENET; 1 papers
- SYN1: score 0.31; PSYGENET; 4 papers
- TLE1: score 0.31; PSYGENET; 1 papers
- HTR3B: score 0.31; PSYGENET; 1 papers
- LGI1: score 0.31; PSYGENET; 1 papers
- HDAC4: score 0.31; PSYGENET; 1 papers
- HDAC6: score 0.31; PSYGENET; 2 papers
- DEAF1: score 0.31; PSYGENET; 4 papers
- CPLX2: score 0.31; PSYGENET; 1 papers
- CPLX1: score 0.31; PSYGENET; 1 papers
- WWC1: score 0.31; PSYGENET; 1 papers
- PEX5L: score 0.31; PSYGENET; 1 papers
- SLCO1C1: score 0.31; PSYGENET; 1 papers
- SLC29A3: score 0.31; PSYGENET; 1 papers
- RNF123: score 0.31; PSYGENET; 2 papers
- DAOA-AS1: score 0.31; PSYGENET; 2 papers
- HCN1: score 0.31; PSYGENET; 1 papers
- NPSR1: score 0.31; PSYGENET; 1 papers
- A2M: score 0.30; PSYGENET; 2 papers
- AANAT (aralkylamine N-acetyltransferase): score 0.30; PSYGENET; 1 papers
- ALK (ALK receptor tyrosine kinase): score 0.30; PSYGENET; 1 papers
- ARRB2: score 0.30; PSYGENET; 1 papers
- ATF4 (activating transcription factor 4): score 0.30; PSYGENET; 1 papers
- ATP1A3: score 0.30; PSYGENET; 1 papers
- ATP2A2: score 0.30; PSYGENET; 2 papers
- BAG1: score 0.30; PSYGENET; 1 papers
- SERPINA6: score 0.30; PSYGENET; 1 papers
- CHRNA2: score 0.30; PSYGENET; 1 papers
- CHRNB3: score 0.30; PSYGENET; 1 papers
- DGKB: score 0.30; PSYGENET; 1 papers
- DUSP4: score 0.30; PSYGENET; 2 papers
- DUSP6: score 0.30; PSYGENET; 1 papers
- FGFR2: score 0.30; PSYGENET; 2 papers
- GABRA3: score 0.30; PSYGENET; 1 papers
- GRID1: score 0.30; PSYGENET; 3 papers
- GRN: score 0.30; PSYGENET; 3 papers
- GRM1: score 0.30; PSYGENET; 5 papers
- GRPR: score 0.30; PSYGENET; 1 papers
- GSTT1 (glutathione S-transferase theta 1): score 0.30; PSYGENET; 1 papers
- HCRTR1: score 0.30; PSYGENET; 2 papers
- IMPA2 (inositol monophosphatase 2): score 0.30; PSYGENET; 1 papers
- LIF: score 0.30; PSYGENET; 1 papers
- NEFM: score 0.30; PSYGENET; 1 papers
- NPAS2: score 0.30; PSYGENET; 1 papers
- PENK: score 0.30; PSYGENET; 4 papers
- PPP3CC: score 0.30; PSYGENET; 1 papers
- PRKCI: score 0.30; PSYGENET; 1 papers
- SFRP1 (secreted frizzled related protein 1): score 0.30; PSYGENET; 1 papers
- SLC1A1: score 0.30; PSYGENET; 1 papers
- SLC6A1: score 0.30; PSYGENET; 2 papers
- SNAP25 (synaptosome associated protein 25): score 0.30; PSYGENET; 1 papers
- SRD5A1: score 0.30; PSYGENET; 1 papers
- FGF17: score 0.30; PSYGENET; 1 papers
- SGCE: score 0.30; PSYGENET; 1 papers
- CHRNA6: score 0.30; PSYGENET; 1 papers
- TBX19: score 0.30; PSYGENET; 1 papers
- ARHGEF10: score 0.30; PSYGENET; 1 papers
- FGF20: score 0.30; PSYGENET; 1 papers
- DKK4 (dickkopf Wnt signaling pathway inhibitor 4): score 0.30; PSYGENET; 1 papers
- FEV: score 0.30; PSYGENET; 1 papers
- CSMD2: score 0.30; PSYGENET; 1 papers
- OR7D4: score 0.30; PSYGENET; 1 papers

Disease: Mental Depression
UMLS: C0011570
